Organism: Schizosaccharomyces pombe
Source: PomBase single-locus phenotype annotations

Genes whose perturbation gives this phenotype (3):
- pom1 (DYRK family cell polarity protein kinase Pom1): pom1-6A (amino_acid_mutation, Not assayed or wild type, Other) PMID:24554432
- cdc25 (protein tyrosine phosphatase Cdc25): cdc25-22 (amino_acid_mutation, Not assayed or wild type, microscopy) PMID:9573052
- fic1 (contractile ring-membrane anchor Fic1): fic1-K22A,K27A (amino_acid_mutation, Not assayed or wild type, microscopy) PMID:32878942

Phenotype: normal NETO
A regulation phenotype observed in the vegetative growth phase of the life cycle in which the switch from the monopolar to bipolar mode of cell growth (new end take-off; NETO) is normal (i.e. indistinguishable from wild type).
Identifier: FYPO:0001396
Synonyms: normal cell growth mode switching, monopolar to bipolar; normal NETO during vegetative growth; normal new end take-off; normal switch from monopolar to bipolar cell growth
Parent terms: is a regulation phenotype during vegetative growth
